Organism: Bos taurus
Source: Gene Ontology annotations
Aspect: biological process
Evidence codes: IEA electronic annotation; ISS sequence or structural similarity

Genes annotated directly (3):
- ZNF703 (zinc finger protein 703): involved in, IEA
- IRF6 (interferon regulatory factor 6): involved in, ISS
- LATS1 (large tumor suppressor kinase 1): involved in, IEA

Further genes annotated to more specific terms (2):
- FOXB1 (forkhead box B1)
- ID2 (inhibitor of DNA binding 2)

GO term: mammary gland epithelial cell differentiation
The process in which a relatively unspecialized epithelial cell becomes a more specialized epithelial cell of the mammary gland.
Identifier: GO:0060644
Parent terms: is a epithelial cell differentiation; part of mammary gland epithelium development
Child terms with annotated genes: epithelial cell differentiation involved in mammary gland alveolus development (2)
